myosin light chain kinase activity
Xenopus laevis, Gene Ontology annotations

Catalysis of the reaction: ATP + myosin-light-chain = ADP + myosin-light-chain phosphate.

Identifier: GO:0004687
Synonyms: myosin-light-chain kinase activity
Parent terms: is a protein serine/threonine kinase activity
Aspect: molecular function
Evidence codes: IEA electronic annotation

Genes annotated directly (1):
- mylk.L (myosin light chain kinase L homeolog): enables, IEA
